Organism: Homo sapiens
Source: miEAA, GO Annotations indirect mature

microRNAs (481):
hsa-miR-1275, hsa-miR-199b-3p, hsa-miR-3913-5p, hsa-miR-571, hsa-miR-25-3p, hsa-miR-6751-5p, hsa-miR-4259, hsa-miR-548aj-5p, hsa-miR-3689a-5p, hsa-miR-516a-3p, hsa-miR-3161, hsa-miR-3189-5p, hsa-miR-216b-5p, hsa-miR-6894-5p, hsa-miR-4716-5p, hsa-let-7a-5p, hsa-miR-92a-3p, hsa-miR-940, hsa-miR-1267, hsa-miR-7843-3p, hsa-miR-335-3p, hsa-miR-3155b, hsa-miR-1913, hsa-miR-193b-5p, hsa-miR-150-5p,
hsa-miR-4279, hsa-miR-5698, hsa-miR-4778-3p, hsa-miR-548am-3p, hsa-miR-4680-5p, hsa-miR-1827, hsa-miR-5001-5p, hsa-miR-7977, hsa-miR-1304-3p, hsa-miR-6875-3p, hsa-miR-6892-3p, hsa-miR-6798-5p, hsa-miR-6736-5p, hsa-miR-4794, hsa-miR-3689c, hsa-miR-140-3p, hsa-miR-9-5p, hsa-miR-4723-5p, hsa-miR-149-3p, hsa-miR-6883-5p, hsa-miR-125a-3p, hsa-miR-181a-5p, hsa-miR-4522, hsa-miR-6810-3p, hsa-miR-6069,
hsa-miR-210-3p, hsa-miR-4665-5p, hsa-miR-4471, hsa-miR-4423-5p, hsa-miR-1324, hsa-miR-6778-3p, hsa-miR-5047, hsa-miR-4516, hsa-miR-548z, hsa-miR-642a-5p, hsa-miR-548bb-3p, hsa-miR-1233-5p, hsa-miR-4781-5p, hsa-let-7b-5p, hsa-miR-411-5p, hsa-miR-503-5p, hsa-miR-498-5p, hsa-miR-543, hsa-miR-6773-3p, hsa-miR-302d-5p, hsa-miR-1273h-3p, hsa-miR-4656, hsa-miR-3145-5p, hsa-miR-4660, hsa-miR-193b-3p,
hsa-miR-4675, hsa-miR-323b-3p, hsa-miR-7162-5p, hsa-miR-4753-3p, hsa-miR-520d-5p, hsa-miR-4474-5p, hsa-miR-7-2-3p, hsa-miR-4424, hsa-miR-6808-3p, hsa-miR-504-3p, hsa-miR-3171, hsa-miR-6811-3p, hsa-miR-147b-3p, hsa-miR-4701-3p, hsa-miR-6885-3p, hsa-miR-1262, hsa-let-7e-5p, hsa-miR-6797-5p, hsa-miR-802, hsa-miR-6749-5p, hsa-miR-4453, hsa-miR-935, hsa-miR-8485, hsa-miR-3129-5p, hsa-miR-7106-5p,
hsa-miR-6504-3p, hsa-miR-6780b-5p, hsa-miR-548d-3p, hsa-miR-6514-3p, hsa-miR-3911, hsa-miR-4758-3p, hsa-miR-215-3p, hsa-miR-6745, hsa-miR-1587, hsa-miR-676-5p, hsa-miR-548x-5p, hsa-miR-6880-5p, hsa-miR-513a-5p, hsa-miR-545-3p, hsa-miR-1224-3p, hsa-miR-3611, hsa-miR-4271, hsa-miR-1305, hsa-miR-6721-5p, hsa-miR-5008-5p, hsa-miR-6506-5p, hsa-miR-6801-3p, hsa-miR-3928-3p, hsa-miR-106a-5p, hsa-miR-302b-5p,
hsa-miR-10a-5p, hsa-miR-513c-5p, hsa-miR-6881-3p, hsa-let-7d-5p, hsa-let-7f-5p, hsa-miR-5004-5p, hsa-miR-1-3p, hsa-miR-625-5p, hsa-miR-4693-5p, hsa-miR-569, hsa-miR-455-3p, hsa-miR-4786-3p, hsa-miR-130b-5p, hsa-miR-3140-3p, hsa-miR-6086, hsa-miR-767-5p, hsa-miR-4741, hsa-miR-29b-1-5p, hsa-miR-6832-5p, hsa-miR-4302, hsa-miR-7110-5p, hsa-miR-548g-5p, hsa-miR-499b-5p, hsa-miR-6842-5p, hsa-miR-4763-3p,
hsa-miR-3135b, hsa-miR-5703, hsa-miR-4736, hsa-miR-7157-5p, hsa-miR-548f-5p, hsa-miR-548h-3p, hsa-miR-4709-5p, hsa-miR-5193, hsa-miR-766-5p, hsa-miR-4533, hsa-miR-450a-1-3p, hsa-miR-6731-5p, hsa-miR-7703, hsa-miR-100-5p, hsa-miR-660-3p, hsa-miR-1249-5p, hsa-miR-6814-5p, hsa-miR-16-5p, hsa-miR-4747-5p, hsa-miR-544a, hsa-miR-20b-3p, hsa-miR-581, hsa-miR-501-3p, hsa-miR-8070, hsa-miR-6515-3p,
hsa-miR-6515-5p, hsa-miR-2467-3p, hsa-miR-548t-3p, hsa-miR-6778-5p, hsa-miR-758-3p, hsa-miR-762, hsa-miR-557, hsa-miR-4504, hsa-miR-3170, hsa-miR-4257, hsa-miR-99a-5p, hsa-miR-6873-3p, hsa-miR-133a-3p, hsa-miR-7109-5p, hsa-miR-548j-3p, hsa-miR-548aq-3p, hsa-miR-197-3p, hsa-miR-4451, hsa-miR-6752-5p, hsa-miR-1290, hsa-miR-4659b-3p, hsa-miR-3689b-3p, hsa-miR-1184, hsa-miR-664a-5p, hsa-miR-421,
hsa-miR-7159-5p, hsa-miR-4695-5p, hsa-miR-4525, hsa-miR-4797-5p, hsa-miR-4795-3p, hsa-miR-6079, hsa-miR-6742-3p, hsa-miR-548an, hsa-miR-1182, hsa-miR-6779-5p, hsa-miR-3689e, hsa-miR-5091, hsa-miR-4500, hsa-miR-516b-3p, hsa-miR-4743-5p, hsa-miR-6803-5p, hsa-miR-5010-3p, hsa-miR-6516-5p, hsa-miR-7847-3p, hsa-miR-3157-5p, hsa-miR-125a-5p, hsa-miR-4776-5p, hsa-miR-8085, hsa-miR-4494, hsa-miR-24-3p,
hsa-miR-548x-3p, hsa-miR-6770-5p, hsa-miR-1257, hsa-miR-6744-3p, hsa-miR-4714-3p, hsa-miR-3619-3p, hsa-miR-4264, hsa-miR-892a, hsa-miR-605-3p, hsa-miR-2392, hsa-miR-1253, hsa-miR-6855-5p, hsa-miR-3155a, hsa-miR-4310, hsa-miR-3927-3p, hsa-miR-3120-3p, hsa-miR-3665, hsa-miR-375-3p, hsa-miR-769-3p, hsa-miR-4659a-3p, hsa-miR-7851-3p, hsa-miR-3680-3p, hsa-miR-1301-3p, hsa-miR-4779, hsa-miR-218-5p,
hsa-miR-3175, hsa-miR-4538, hsa-miR-4492, hsa-miR-514b-5p, hsa-miR-1236-3p, hsa-miR-7856-5p, hsa-miR-524-5p, hsa-miR-29c-3p, hsa-miR-6890-5p, hsa-miR-6510-3p, hsa-miR-3910, hsa-miR-513b-3p, hsa-miR-5682, hsa-miR-936, hsa-miR-6829-5p, hsa-miR-6758-5p, hsa-miR-129-5p, hsa-miR-1227-5p, hsa-miR-3944-5p, hsa-miR-2278, hsa-miR-122-5p, hsa-miR-148b-5p, hsa-miR-6878-5p, hsa-miR-6760-5p, hsa-miR-6864-3p,
hsa-miR-7108-3p, hsa-miR-4757-5p, hsa-miR-6785-5p, hsa-miR-4468, hsa-miR-6747-5p, hsa-miR-210-5p, hsa-miR-155-5p, hsa-miR-4771, hsa-miR-4438, hsa-miR-548ah-3p, hsa-miR-874-5p, hsa-miR-495-3p, hsa-let-7c-5p, hsa-miR-6776-5p, hsa-miR-887-5p, hsa-miR-3202, hsa-miR-1277-5p, hsa-miR-4314, hsa-miR-377-5p, hsa-miR-214-5p, hsa-miR-548ap-3p, hsa-miR-141-5p, hsa-miR-661, hsa-miR-502-3p, hsa-miR-505-3p,
hsa-miR-3942-3p, hsa-miR-4272, hsa-miR-3689b-5p, hsa-miR-3977, hsa-miR-26b-5p, hsa-miR-324-5p, hsa-miR-30b-3p, hsa-miR-6780a-5p, hsa-miR-3185, hsa-miR-6794-3p, hsa-miR-29a-5p, hsa-miR-4318, hsa-miR-6817-3p, hsa-miR-383-3p, hsa-miR-4430, hsa-miR-5699-5p, hsa-miR-199b-5p, hsa-miR-4252, hsa-miR-548ah-5p, hsa-miR-4306, hsa-miR-222-3p, hsa-miR-3689f, hsa-miR-21-5p, hsa-miR-496, hsa-miR-5010-5p,
hsa-miR-4434, hsa-miR-4644, hsa-miR-135a-3p, hsa-miR-1295b-3p, hsa-miR-3689a-3p, hsa-miR-4653-3p, hsa-miR-548ac, hsa-miR-877-3p, hsa-miR-335-5p, hsa-miR-6878-3p, hsa-miR-186-3p, hsa-miR-542-3p, hsa-miR-3137, hsa-miR-4735-5p, hsa-miR-6825-5p, hsa-miR-7-1-3p, hsa-miR-6871-3p, hsa-miR-4789-3p, hsa-miR-4458, hsa-miR-4524a-3p, hsa-miR-4260, hsa-miR-6831-5p, hsa-miR-484, hsa-miR-3939, hsa-miR-744-3p,
hsa-miR-3166, hsa-miR-6847-3p, hsa-miR-486-3p, hsa-miR-759, hsa-miR-367-5p, hsa-miR-7155-5p, hsa-miR-1343-5p, hsa-miR-3978, hsa-miR-6090, hsa-miR-2276-5p, hsa-miR-637, hsa-miR-223-5p, hsa-miR-5571-5p, hsa-miR-222-5p, hsa-miR-939-5p, hsa-miR-20a-3p, hsa-miR-185-5p, hsa-miR-1252-3p, hsa-miR-2114-5p, hsa-miR-5011-5p, hsa-miR-4266, hsa-let-7i-5p, hsa-miR-4498, hsa-miR-6852-5p, hsa-miR-7154-3p,
hsa-miR-548c-3p, hsa-miR-143-3p, hsa-miR-3605-5p, hsa-miR-4284, hsa-miR-490-3p, hsa-miR-4784, hsa-miR-4800-5p, hsa-miR-507, hsa-miR-4728-5p, hsa-miR-9500, hsa-miR-6874-3p, hsa-miR-3122, hsa-miR-5586-3p, hsa-miR-615-3p, hsa-miR-5582-5p, hsa-miR-564, hsa-miR-1292-5p, hsa-miR-324-3p, hsa-miR-6513-5p, hsa-miR-7111-5p, hsa-miR-1273h-5p, hsa-miR-3182, hsa-miR-562, hsa-miR-199a-5p, hsa-let-7g-5p,
hsa-miR-98-5p, hsa-miR-27b-5p, hsa-miR-3192-5p, hsa-miR-323a-5p, hsa-miR-6847-5p, hsa-miR-6804-5p, hsa-miR-29a-3p, hsa-miR-32-3p, hsa-miR-7114-5p, hsa-miR-124-3p, hsa-miR-6893-5p, hsa-miR-3714, hsa-miR-548aj-3p, hsa-miR-6501-5p, hsa-miR-204-3p, hsa-miR-1207-5p, hsa-miR-4646-5p, hsa-miR-4725-3p, hsa-miR-578, hsa-miR-7110-3p, hsa-miR-6856-5p, hsa-miR-450b-5p, hsa-miR-3934-5p, hsa-miR-4433b-3p, hsa-miR-764,
hsa-miR-8086, hsa-miR-145-5p, hsa-miR-548aa, hsa-miR-873-3p, hsa-miR-4455, hsa-miR-6815-3p, hsa-miR-551b-5p, hsa-miR-5196-5p, hsa-miR-3672, hsa-miR-548ae-3p, hsa-miR-6752-3p, hsa-miR-3664-5p, hsa-miR-10b-5p, hsa-miR-6757-5p, hsa-miR-2113, hsa-miR-126-5p, hsa-miR-3186-3p, hsa-miR-4711-5p, hsa-miR-4324, hsa-miR-4797-3p, hsa-miR-3150b-3p, hsa-miR-330-3p, hsa-miR-506-3p, hsa-miR-363-5p, hsa-miR-627-3p,
hsa-miR-18a-3p, hsa-miR-3652, hsa-miR-29b-3p, hsa-miR-3609, hsa-miR-7151-3p, hsa-miR-6799-5p, hsa-miR-5739, hsa-miR-4712-3p, hsa-miR-212-5p, hsa-miR-4639-3p, hsa-miR-5688, hsa-miR-548p, hsa-miR-6870-5p, hsa-miR-6808-5p, hsa-miR-190a-3p, hsa-miR-7112-3p, hsa-miR-4793-3p, hsa-miR-765, hsa-miR-3620-5p, hsa-miR-4746-3p, hsa-miR-744-5p, hsa-miR-548as-3p, hsa-miR-8059, hsa-miR-199a-3p, hsa-miR-4477b,
hsa-miR-412-3p, hsa-miR-4251, hsa-miR-619-5p, hsa-miR-148a-5p, hsa-miR-204-5p, hsa-miR-5192

microRNA set: extracellular matrix structural constituent conferring tensile strength (GO:0030020)
